Disease: Secondary antiphospholipid syndrome
Species: Homo sapiens
Database: DisGeNET, all sources
UMLS: C0409983
Class: Disease or Syndrome

Score below 0.1, mostly text-mined (6):
- ENG (endoglin)
- HLA-DRB1 (major histocompatibility complex, class II, DR beta 1)
- SERPINE1 (serpin family E member 1)
- PGF (placental growth factor)
- PLG (plasminogen)
- PTPN22 (protein tyrosine phosphatase non-receptor type 22)
